Phenotype: ceratohyal-interhyal joint
Organism: Danio rerio
Source: ZFIN single-gene phenotypes, by affected structure or process
Aspect: zebrafish anatomy
Joint that articulates the interhyal skeletal element and ceratohyal skeletal element.  The ceratohyal-interhyal joint is paired.
Identifier: ZFA:0005859
Parent terms: is a joint

Genes whose perturbation gives this phenotype (3):
- fsta (follistatin a): (absent) fsta<el624/el624> ZDB-PUB-170715-7
- irx7 (iroquois homeobox 7): (cartilage development increased process quality) irx7<el538/el538> ZDB-PUB-151112-6; (chondrocyte increased size) irx7<el538/el538> ZDB-PUB-151112-6; (chondrocyte increased amount) irx7<el538/el538>; el10Tg; el483Tg ZDB-PUB-151112-6; 2 more
- mef2ca (myocyte enhancer factor 2ca): (fused with ceratohyal-interhyal joint) mef2ca<b1086/b1086> ZDB-PUB-191204-12
